Organism: Homo sapiens
Source: Harmonizome dataset TISSUES Text-mining Tissue Protein Expression Evidence Scores
Set type: tissue
Association: protein-tissue associations from automated text-mining of biomedical literature
Measurement: association by text-mining

Genes (751):
VHL SLC49A4 HIF1A TSC2 TNFSF10 FLCN HEPACAM SLC35G2 PBRM1 CA9 MTOR CCND1 MAP1LC3C ZNF443 UTP11 AKT1 NPRL2 TP53 TNFRSF10B JADE1 NDRG2 IFNA1 GORASP1 GJB1 CFLAR
CUL2 IL2 VEGFA RANBP9 KAAG1 EDN2 PRKN CASP3 TBC1D10C GAL3ST1 HDAC9 WT1 TFE3 CTDSPL SLFN5 HIVEP3 L1CAM EPAS1 PRCC CDH6 MMP9 ARL4C CDK2 MMP2 STAT3
OIP5 BIRC5 PARP4 CDKN1A CASP8 ELOC ARL5B IL24 DNAJC12 PIMREG XIAP ELOB ANP32CP CDK4 TGFB1 FH MCRIP2 ADAM10 SETD2 TFCP2L1 CSF2 FHIT CDH1 KDM5C PITX1
IL6 ICAM1 CCDC112 IL4 MXI1 EGFR GLIS1 ZNF354B POLR2G MSL2 DYRK1B NEK9 RUBCN BAX RASSF6 FGF2 EDEM1 BCL2L1 ANKRD17 MIR21 CA12 CCNG2 HMGN5 KDM6A SLFN12
HLA-B ELAVL1 PDCD4 HLA-A RNF139 OR5AC2 ABCB1 CASP7 ST6GALNAC3 CHMP1A RPLP2 BACH1 SLC22A13 UNC5D SLC2A1 BAP1 CXCL12 STAT1 TNF TAP1 PPP1R7 KLRK1 UCHL1 BHLHE40 NAP1L4
IGF1R DPP4 DNAJB9 PRODH NFX1 MET KANK1 NEK1 RASSF1 HIF1AN FN1 BIRC7 CASP9 NUB1 GREM1 EGLN3 GOLIM4 IP6K2 ADAM17 PTPRJ PPP2R3A SHARPIN KRT37 GAS6 HRAS
RARRES1 DMRT2 KDM3A LASP1 COL4A3 SERPINA5 CEMIP MT1B RIDA KDM4B CD55 RCC1 TNS2 JUN PTEN DLEC1 DCDC2 AXL NOX4 RAC3 BCL2 RAC1 LRP1B CDK6 SART3
MIR210 IFNB1 ASPSCR1 HAUS3 CRADD GABRE H3-7 SPOP H3-3A H3-3B TBCA IRF1 ZBTB10 IL13 FLT1 DKK3 KLF8 PAX2 HLA-C GRHL2 TEP1 ARSA CTNNB1 MAPK8 MAP2K7
TGM6 TNFAIP8 ZHX2 MDM2 GAK EPOR TIMP1 PTH MIR185 COL18A1 RASSF5 CDH16 MVP ANXA5 IFNA21 ANPEP EGLN1 SOSTDC1 NCAM1 CKS2 REN KDM5A TEAD1 CACYBP SRC
NONO FOXL1 CIDEB NMUR1 EZH2 IFNA17 ITGA3 WEE1 HSP90AA1 TNK2 CXCR4 THBS1 RCN1 CD46 HMOX1 MECOM PRKCI TXK MAPRE1 MMP14 KLF10 TMEM115 NOB1 ECT2 BAG3
UGCG DDIT3 ATP1B1 PTPN11 AMOT MAP3K8 NNT SPRY4 TFAP2B ANGPTL4 ERBB2 PTPRA RICTOR ZFP36L1 PARP1 PLA2G10 PLG PTPRD PLAU CCNB1 MIR93 PTPN12 SIGLEC7 KISS1 PLA2R1
PEBP1 UBE2C IGFBP3 YWHAE ITGA5 SEMA3B NPPA OGFR STK17A UNC5C CYP1B1 MIR183 MMP15 CD80 LSAMP ENPEP OCA2 PLAAT4 MUC1 CCN1 EIF4EBP1 TERT SP1 CCNA2 CYTIP
STC1 JAK2 MAP2K1 PTPRG FOXM1 NNMT MAX TLR10 ANGPT2 GDF9 CWC15 FAM107A TXNDC5 MITF FUCA2 LOX CD70 MDK ITGA4 RHEBL1 TBL2 ST8SIA2 LAP3 ECE1 BLVRA
TGDS TNFRSF10A ANP32A TOP1MT CTNNA2 LUC7L3 CDH4 GNG4 LRRC2 CMTM3 CENPV TIPARP TYMP TOP1 XG UBE2QL1 TGM2 TNFRSF6B PDGFRB IFNK ANAPC2 CDKN1B HGS AK1 ZNF773
ZNF419 KLLN STX2 SLC22A3 PIGF RENBP SLC16A5 PTPRZ1 ILK MIR217 H2AX MLEC PTPRB STX1A MIR215 GBP4 PTGDR VCAN ZFP36L2 CAPG CDKN2A FUCA1 SFRP2 TMEM74 PROC
TNFRSF10C EMB TRMT1 CXCR3 ALOX12 JAK1 TRAF1 SLC27A2 NLE1 SPINT2 IGKV3-20 CD99 TRIM8 APAF1 CCNE2 RPRM RBMS1 MKNK1 MSH3 BRDT MIR133B DYNC1I1 ITGA2 NCOR2 GPR160
DNMT1 IFNA2 ADAM23 TMCC2 ABL2 CIITA NEK8 UBIAD1 RHOB CASP6 OVOL1 FGF5 CARD17P TMSB15A TEK KLF6 RAP1GAP HDAC6 ITGA7 ECE2 FLOT2 ZNF224 STIM1 TEAD3 CYP1A1
E2F1 SOCS3 MAL BAD EDNRB PPARG CISH COMT CADM4 PHYH COL15A1 C4orf46 CCNE1 STAT6 ERAP2 NKX1-1 SFRP1 PRDX3 MICA CDH2 TYMS UTS2 IL1B DKK2 PDLIM4
TCF21 LAMB2 ZEB2 ZFP36 FLOT1 RARB EGFL7 LRPAP1 ITGB1 YAP1 TGM1 PTER FMNL1 AK2 PDGFC RALA NBL1 RAG2 PLXNB1 GANC KAT8 PPFIA3 TSC1 SAV1 ARID1A
HNF1B MIRLET7B DNTT GBA1 CDC25A PCNA KISS1R PDCD5 HLA-G FASLG HMGB2 MTUS1 ANK1 ABCC3 PTN FBLN1 RYR1 ATP2C1 TGFBR2 E2F5 FRK CD44 NDUFA13 BTG3 PAG1
PCSK1N SKP2 SCGB1A1 AHRR TIMP2 IFI16 CUL5 PXN TLR7 PTGER4 BSG NFAT5 PPFIA1 TLR6 SART1 USP1 MMP7 JAK3 CLCN5 LGALS3 ITGB8 SMARCB1 CXCL8 SIVA1 CDH8
NELFCD COL3A1 PTS TAGLN2 ADGRB1 OXA1L PSMA7 TLR8 PSCA ITM2B AEBP1 DIABLO MYO18A PGM1 BCL2L11 SPAG1 MIR17 SLC29A1 FADS1 SUMF2 ADGRG1 MAP2K6 PKD1 PTGS2 TYRO3
NFKBIB FGF1 RAB27B SFN MKKS DLC1 IFITM1 ANLN BIRC8 HNRNPK SDHB HRC EIF2AK2 GPC3 BNIP3 SPAG9 DHDH CXCL10 CAV2 AZU1 MT1G BNIP1 MLANA CHEK1 TFG
EPB41L1 CRABP1 BECN1 SRGN TLR1 CXCL16 SIAH1 CADM1 CCNB2 PLIN2 ADIPOR1 SALL4 TLR5 CADM2 CCND3 NUCLEOLIN TGFA IRAK4 ATR PIK3CA MAPK14 CEBPG EP300 NRTN SERPINA1
ORAI1 WNT7A PRKDC IGF2 CALR MAD2L2 CCN2 MIA CEBPB HPRT1 FRZB KIN CDH17 HMGA2 ADAM22 NID1 CIDEC VMP1 HES1 IDH2 CSF3 KLK10 GSTM2 KMT2B PLK1
MDH2 PPM1D ITGA6 UNC5B ROCK1P1 MDH1 NEU3 PYCARD TES TXN2 UMPS IL22 XAF1 HIF3A PMS1 SEPTIN9 VIP AKR1C4 MATK PITX2 ACE ULBP2 P2RY2 KCNQ1 GPX3
APOA2 THBS4 ISCU TLR3 PI3 ADAM15 ROCK1 CHD4 IGHV3-30 VEGFD ULBP1 NOS2 ST3GAL4 ATM SLC22A2 PGLYRP1 PODXL SLC1A1 CCND2 CEACAM1 HAND2 BMP7 IGF1 TLR9 PDGFB
ACO1 ROS1 CXCL11 SLC29A2 SATB2 ZNF135 SATB1 MICB TAF8 ANKRD11 CASP4 PSENEN SPHK1 MMP11 MIR145 PIN1 MST1 ASPH MYOD1 CCL11 ACSL1 FADD KYAT1 ADSL ADAMTS13
MKI67 RHEB CTSA F8 AHR LMAN1 CD9 CYP2B6 PPAN DAXX HDAC4 SELL RAB37 BUB3 SRXN1 E2F4 IL4R HLA-E EN2 MX2 RPS6KB1 ESAM SULF2 CPT1A ERAP1
COL14A1 MYC FAXDC2 PLA2G6 EIF2AK3 TGFBR1 RAB10 NMT1 FOLR2 CD58 MBTPS1 EIF4E VAMP8 HBA1 B3GALNT1 VWF MSMB TYK2 TLR2 TPX2 RGS7 TK1 NOTCH1 HBA2 G6PD
SMAD4

Set: kidney cancer cell
A cell of benign or cancerous growth originating from kidney tissue (for example renal cell carcinoma, hypernephroma). (BRENDA Tissue and Enzyme Source Ontology, BTO_0000680)
